Organism: Homo sapiens
Source: miEAA, miRTarBase mature

microRNAs (1):
- hsa-miR-335-5p

microRNA set: TMEM155
